# Hypothalamic luteinizing hormone-releasing hormone deficiency

Organism: Homo sapiens
Source: Human Phenotype Ontology gene annotations

Decreased secretion of luteinizing hormone-releasing hormone by the hypothalamus.

Genes with this phenotype in their diseases (5):
- MAGEL2 (MAGE family member L2): Schaaf-Yang syndrome (ORPHA:398069, frequent)
- LHX3 (LIM homeobox 3): Non-acquired combined pituitary hormone deficiency-sensorineural hearing loss-spine abnormalities syndrome (ORPHA:231720, very frequent)
- ZRSR2 (zinc finger CCCH-type, RNA binding motif and serine/arginine rich 2): orofaciodigital syndrome 21 (OMIM:301132, 1/7)
- SIM1 (SIM bHLH transcription factor 1): SIM1-related Prader-Willi-like syndrome (ORPHA:398079, frequent)
- RNF216 (ring finger protein 216): cerebellar ataxia-hypogonadism syndrome (OMIM:212840)

Identifier: HP:0012287
Parent terms: is a Abnormal hypothalamus physiology
